GO term: vesicle
Species: Xenopus laevis
Database: Gene Ontology annotations
Description: Any small, fluid-filled, spherical organelle enclosed by membrane.
Identifier: GO:0031982
Parent terms: is a membrane-bounded organelle
Child terms with annotated genes: vesicle membrane (641); vesicle lumen (5); intracellular vesicle (1022); extracellular vesicle (11)
Aspect: cellular component
Further genes annotated only to more specific terms: 1023
Evidence codes: IEA electronic annotation; ISS sequence or structural similarity

Genes annotated directly: located in, ISS (4):
- vps26a.L (VPS26 retromer complex component A L homeolog)
- dctn2.L (dynactin subunit 2 L homeolog)
- dctn2.S (dynactin subunit 2 S homeolog)
- vps26a.S (VPS26 retromer complex component A S homeolog)

Genes annotated directly: located in, IEA (18):
rab32.L, stx10.L, picalm.S, rab38.S, rab29.S, tsg101.L, cd63.L, XB5873314.L, stx6.L, has2.L, rab32.S, stx6.S, cd63.S, rab38.L, rabgef1.S, picalm.L, rabgef1.L, has2.S
